FOSL1 (FOS like 1, AP-1 transcription factor subunit)
Homo sapiens, ChEA3 tissue library, prostate

Content: genes co-expressed with the factor in samples of this tissue

Co-expressed genes (300):
FOXA2, TRBV10-3, TRBVA, GORASP2, IGF2BP2, MUC7, H2BC7, CA5BP1, SRGN, CORO1C, OXTR, DSTNP1, REXO1L2P, TRBJ1-2, TGFB1, TRBV5-7, TRBV12-4, CDC27P1, ZFP91-CNTF, TRBV24-1, TRBV10-1, TRBV2, DCAF13, GBX2, TRBV8-2,
NTSR1, SNRPD1, CTD-2557P19.4, C18ORF21, CCT4, TASOR, KIAA1549L, SAR1A, ATP5PF, PHACTR3, H2BC18, RAD18, FGF1, PROSER1, ABI3BP, ZNF280C, ASAP1, EIF3CL, BRMS1, GNAI2P2, CABLES2, H2BC12, GPX8, INSYN2B, PSMF1,
LSM1, H2BC21, TRBJ1-1, CD68, BNIP3P4, DRAP1, FUT8, FBN2, AC243587.1, HMGN2P5, RP11-342M3.2, SNAPC1, MROH3P, SLC4A1AP, SUN5, DUSP29, SCGB3A2, DDRGK1, ECD, SART1, NDST2, H2BC3, PRR11, ZWINT, ZSCAN22,
BUB1, GPATCH4, VEPH1, H2AC12, POM121, SEC14L1, NAE1, TRBV5-6, NOG, TRMT5, INHBB, POLR1C, DPF3, P2RY2, ABHD5, RIN1, ARHGAP31, ICMT, RBM22, ADRA1D, NOL7, SKP2, PTPN2, ZFHX4, TRMT6,
ELOC, AOX1, EIF5, PRR20C, WDCP, MYH15, DUX4L33, BORCS8-MEF2B, CIT, ZNF35, CTD-2651C21.3, RIPOR1, DUX4L25, DMKN, IER5L, NIN, EPB41L3, CLOCK, MTERF3, CTNNBL1, CHRAC1, GPHN, MB21D2, ABCG4, PCSK1N,
PRRC2C, ZNF281, DUX4L19, SAP130, RAB8A, CLSPN, AC008522.1, GARIN3, KDELR2, MRPL43, CDC42EP1, SMAGP, RP11-794P6.2, DUSP8P5, SAMD8, SYT16, SAMD12, RTL8B, ATXN2L, MROH4P, SLC36A4, PUM3, UPF3B, UXS1, POLM,
NCAPH, NUP214, RPP40, LOXL2, CDH2, ADGRE5, ALG3, NIPA1, CKAP4, DOHH, POLA2, TRBV9, FAM86DP, CDC27, TBC1D31, ASAP2, REXO1L6P, SP2, ERCC2, DNAJC9, RP11-626I20.1, RAB7A, FMN2, CYP11B1, H2AC16,
SPIRE1, ACOT7, CYP11B2, ZNF398, COTL1, TCOF1, SEC24C, POLG2, ABLIM3, NDUFA11, CNOT3, PLAGL2, PTK2, SAGE4P, MT-ND2, SPAG1, INTS13, GLIPR1, JMJD1C, SPATS2L, CUL2, ZNF746, CDCP1, SPO11, VDAC2,
TOP1MT, UBASH3B, PAX6, TMEM69, ERCC6, H2BC4, MTND5P17, TRBV18, NME2, SLC9A3P3, FJX1, CTSLP4, KIAA0586, PIEZO1P2, UTP3, MYD88, BCL2L2-PABPN1, LLPH, VTI1B, ZNF628, ARMC7, SPPL2C, DECR1, BPIFB4, FKBP4P8,
AC027612.6, FOXC1, MAX, PATL1, SIRPB3P, CCNK, NUP85, VIM, ZNF71, NRSN2, DNAJC11, PXN, SLC38A12, H2BC14, IQCJ, TRBV4-2, GNAZ, TMEM156, BFAR, LSM12P1, EPHA2, TMEM92, MBL2, JMJD6, COMMD3-BMI1,
ACD, TBC1D23, COX16, LAPTM4B, PXDC1, AIFM2, SIX1, CENPE, CSTF2T, RP4-560B9.4, SH3TC2, SH2B3, RNF181, TAF2, CEP120, RP11-25D10.2, KRT77, VEZF1, PRR20A, PRR20B, PRR20D, PRR20E, SOCS4, PDP1, RPL36AL,
PXK, SHISA3, DEK, RP11-486O13.5, FANCM, KRT81, ANLN, TXLNG, EHD4, MTCL1, PFDN1, PSMD1, SPATA31E2P, MAPK1IP1L, RPE65, FBXO5, PRR30, PTDSS1, CDKN3, CYRIB, TRBV1, BTNL3, ADH5P3, PRNP, PBDC1
